protein-glycine ligase activity (GO:0070735)
Homo sapiens, miEAA, GO Annotations indirect mature

microRNAs (1):
- hsa-miR-124-3p
